Set: ribonucleoside diphosphate metabolic process
Species: Homo sapiens
Database: Harmonizome dataset GO Biological Process Annotations 2015
Description: The chemical reactions and pathways involving a ribonucleoside diphosphate, a compound consisting of a nucleobase linked to a ribose sugar esterified with diphosphate on the sugar. (Gene Ontology, GO_0009185)
Link: http://amigo.geneontology.org/amigo/term/GO:0009185
Set type: biological process

Genes (16):
AK1 AK2 AK3 AK5 AK9 AMPD3 BAD CMPK1 ENTPD1 ENTPD2 ENTPD4 GUK1 NUDT16 NUDT18 NUDT5 NUDT9
